# lamellipodium membrane

Organism: Gallus gallus
Source: Gene Ontology annotations
Aspect: cellular component
Evidence codes: IEA electronic annotation

The portion of the plasma membrane surrounding a lamellipodium.

Genes annotated directly: located in, IEA (14):
ITGB3 PDXP PLXND1 NCKAP1 DPP4 SYNE2 ITGAV RAB40B RAP2A ANTXR1 SLC39A6 APC2 PLEK2 FAP

Identifier: GO:0031258
Parent terms: is a cell projection membrane; is a leading edge membrane; part of lamellipodium
